Organism: Homo sapiens
Source: BloodGen3 blood transcription modules
Method: co-expression across 16 blood transcriptome conditions

Genes (23):
ASF1B, C1orf54, C8orf33, DDX28, FEN1, FOXRED1, HERC2, LOC645466, MAP3K6, MPC1, NUBP1, PHKG2, PRKX, RYK, SERPINB8, ST3GAL5, TCTN1, TEX264, TMEM254, TTF2, TUBGCP4, ZFAND1, ZNF224

Module: M15.65
Module aggregate: A2
